Organism: Homo sapiens
Source: Enrichr library PFOCR Pathways 2023
Set type: genes read from a pathway figure of a published paper
Resource: https://pfocr.wikipathways.org/

Genes (14):
- IL6R (interleukin 6 receptor)
- IRAK1 (interleukin 1 receptor associated kinase 1)
- IRAK2 (interleukin 1 receptor associated kinase 2)
- IRF1 (interferon regulatory factor 1)
- IRF3 (interferon regulatory factor 3)
- IRF7 (interferon regulatory factor 7)
- IRF9 (interferon regulatory factor 9)
- MYD88 (MYD88 innate immune signal transduction adaptor)
- STAT1 (signal transducer and activator of transcription 1)
- STAT2 (signal transducer and activator of transcription 2)
- TBK1 (TANK binding kinase 1)
- TLR7 (toll like receptor 7)
- TRAF3 (TNF receptor associated factor 3)
- TRAF6 (TNF receptor associated factor 6)

Gene set: PMC7749645 F1
Study: PMC7749645
